Gene class: Lactation
Species: Homo sapiens
Database: Human Protein Atlas

Genes (4):
PRL, ERBB4, DDR1, STAT5A
